Yersinia pseudotuberculosis YPIII: curated Gene Ontology annotations
Source: UniProt-GOA
Evidence codes: EXP inferred from experiment; IDA direct assay; IPI physical interaction; ISS sequence or structural similarity

extracellular region (cellular component, GO:0005576)
- cif (Protein-glutamine deamidase Cif): located in, ISS
- yopJ (Serine/threonine-protein acetyltransferase YopJ): located in, EXP PMID:9535085; located in, EXP PMID:8045884

host cell nucleus (cellular component, GO:0042025)
- cif: located in, ISS; is active in, ISS

plasma membrane (cellular component, GO:0005886)
- lsrA (Autoinducer 2 import ATP-binding protein LsrA): located in, ISS

protein-DNA complex (cellular component, GO:0032993)
- slyA (Transcriptional regulator SlyA): part of, IPI with RefSeq:NC_010465.1 PMID:15255899; part of, IPI with RefSeq:NC_010465.1 PMID:16257976; part of, IPI with RefSeq:NC_005810.1 PMID:21966533

DNA-binding transcription activator activity (molecular function, GO:0001216)
- slyA: enables, IPI with RefSeq:NC_010465.1 PMID:15255899; enables, IPI with RefSeq:NC_010465.1 PMID:16257976

DNA-binding transcription repressor activity (molecular function, GO:0001217)
- slyA: enables, IPI with RefSeq:NC_005810.1 PMID:21966533

O-acetyltransferase activity (molecular function, GO:0016413)
- yopJ: enables, IDA PMID:22520462

magnesium ion binding (molecular function, GO:0000287)
- cof (HMP-PP phosphatase): enables, ISS

phosphatase activity (molecular function, GO:0016791)
- cof: enables, ISS

protein homodimerization activity (molecular function, GO:0042803)
- hemF (Oxygen-dependent coproporphyrinogen-III oxidase): enables, ISS

protein-glutamine glutaminase activity (molecular function, GO:0050568)
- cif: enables, EXP PMID:22691497

ribonucleoside triphosphate phosphatase activity (molecular function, GO:0017111)
- YPK_3611 (Inosine/xanthosine triphosphatase): enables, ISS

toxin activity (molecular function, GO:0090729)
- cif: enables, IDA PMID:19308257
- yopJ: enables, IDA PMID:22520462

transaldolase activity (molecular function, GO:0004801)
- tal (Transaldolase): enables, ISS

transcription cis-regulatory region binding (molecular function, GO:0000976)
- slyA: enables, IPI with RefSeq:NC_010465.1 PMID:15255899; enables, IPI with RefSeq:NC_010465.1 PMID:16257976; enables, IPI with RefSeq:NC_005810.1 PMID:21966533

obsolete peptidyl-serine O-acetylation (biological process, GO:0030919)
- yopJ: involved in, IDA PMID:22520462

obsolete peptidyl-threonine O-acetylation (biological process, GO:0120258)
- yopJ: involved in, IDA PMID:22520462

positive regulation of DNA-templated transcription (biological process, GO:0045893)
- slyA: involved in, IDA PMID:16257976

regulation of nucleotide-binding oligomerization domain containing 2 signaling pathway (biological process, GO:0070432)
- yopJ: involved in, IDA PMID:22520462

symbiont-mediated activation of host programmed cell death (biological process, GO:0052042)
- yopJ: involved in, IDA PMID:22520462

symbiont-mediated perturbation of host cell cycle progression (biological process, GO:0044071)
- cif: involved in, IDA PMID:19308257
